Organism: Rattus norvegicus
Source: miEAA, GO Annotations indirect mature

microRNAs (1):
- rno-miR-1-3p

microRNA set: ventricular cardiac muscle tissue development (GO:0003229)
